proteoglycan binding
Gallus gallus, Gene Ontology annotations

Binding to a proteoglycan, any glycoprotein in which the carbohydrate units are glycosaminoglycans.

Identifier: GO:0043394
Parent terms: is a protein binding; is a carbohydrate derivative binding
Child terms with annotated genes: heparan sulfate proteoglycan binding (6); syndecan binding (5)
Aspect: molecular function
Evidence codes: IBA biological aspect of ancestor; IEA electronic annotation

Genes annotated directly (1):
- FN1 (fibronectin 1): enables, IBA; IEA

Genes annotated directly: enables, IEA (5):
- CECR1 (cat eye syndrome chromosome region, candidate 1)
- COL5A1 (collagen type V alpha 1 chain)
- CTSB (cathepsin B)
- NID1 (nidogen 1)
- SLIT2 (slit guidance ligand 2)

Further genes annotated to more specific terms (10):
AGRN, CHRD, FBLN7, GPNMB, HPSE, LPL, PTPRC, PTPRS, SDCBP, TNC
